Ribosomal protein S6 kinase alpha-3 (RSK3)
Therapeutic Target Database, patented-recorded target

Gene: RPS6KA3
Synonyms: pp90RSK2; p90RSK3; p90-RSK 3; S6K-alpha-3; Ribosomal S6 kinase 2; RSK2; RSK-2; MAPKAPK1B; MAPKAPK-1b; MAPKAP kinase 1b; MAPK-activated protein kinase 1b; MAP kinase-activated protein kinase 1b; Insulin-stimulated protein kinase 1; ISPK1; ISPK-1; 90 kDa ribosomal protein S6 kinase 3
Class: Kinase
EC number: EC 2.7.11.1
Function: In fibroblast, is required for EGF-stimulated phosphorylation of CREB1 and histone H3 at 'Ser-10', which results in the subsequent transcriptional activation of several immediate-early genes. In response to mitogenic stimulation (EGF and PMA), phosphorylates and activates NR4A1/NUR77 and ETV1/ER81 transcription factors and the cofactor CREBBP. Upon insulin-derived signal, acts indirectly on the transcription regulation of several genes by phosphorylating GSK3B at 'Ser-9' and inhibiting its activity. Phosphorylates RPS6 in response to serum or EGF via an mTOR-independent mechanism and promotes translation initiation by facilitating assembly of the preinitiation complex. In response to insulin, phosphorylates EIF4B, enhancing EIF4B affinity for the EIF3 complex and stimulating cap-dependent translation. Is involved in the mTOR nutrient-sensing pathway by directly phosphorylating TSC2 at 'Ser-1798', which potently inhibits TSC2 ability to suppress mTOR signaling, and mediates phosphorylation of RPTOR, which regulates mTORC1 activity and may promote rapamycin-sensitive signaling independently of the PI3K/AKT pathway. Mediates cell survival by phosphorylating the pro-apoptotic proteins BAD and DAPK1 and suppressing their pro-apoptotic function. Promotes the survival of hepatic stellate cells by phosphorylating CEBPB in response to the hepatotoxin carbon tetrachloride (CCl4). Is involved in cell cycle regulation by phosphorylating the CDK inhibitor CDKN1B, which promotes CDKN1B association with 14-3-3 proteins and prevents its translocation to the nucleus and inhibition of G1 progression. In LPS-stimulated dendritic cells, is involved in TLR4-induced macropinocytosis, and in myeloma cells, acts as effector of FGFR3-mediated transformation signaling, after direct phosphorylation at Tyr-529 by FGFR3. Negatively regulates EGF-induced MAPK1/3 phosphorylation via phosphorylation of SOS1. Phosphorylates SOS1 at 'Ser-1134' and 'Ser-1161' that create YWHAB and YWHAE binding sites and which contribute to the negative regulation of MAPK1/3 phosphorylation. Phosphorylates EPHA2 at 'Ser-897', the RPS6KA-EPHA2 signaling pathway controls cell migration. Serine/threonine-protein kinase that acts downstream of ERK (MAPK1/ERK2 and MAPK3/ERK1) signaling and mediates mitogenic and stress-induced activation of the transcription factors CREB1, ETV1/ER81 and NR4A1/NUR77, regulates translation through RPS6 and EIF4B phosphorylation, and mediates cellular proliferation, survival, and differentiation by modulating mTOR signaling and repressing pro-apoptotic function of BAD and DAPK1.

Drugs by highest clinical status
Patented: Indole-based analog 14 (inhibitor); Pyrrolo[2,3-d]pyrimidine derivative 35 (inhibitor); PMID27410995-Compound-Figure3j (inhibitor)
Preclinical: BI-D1870 (inhibitor)
Investigative: BIX 02565 (inhibitor); PMID22564207C25b (inhibitor); PMID22765894C8h (inhibitor)
